JHUEM-7
Homo sapiens, Enrichr library DepMap CRISPR GeneDependency CellLines 2023

Set type: genes whose CRISPR knockout reduces the fitness of a cancer cell line
Resource: https://depmap.org/

Genes (468):
ABHD15, ADAT3, ADNP, ADPRS, ADRM1, ADSS2, AGAP2, AGO1, ALDOC, AMBRA1, ANKRD17, ANKRD65, ANTKMT, APC, APRT, ARHGAP29, ARHGEF11, ARHGEF33, ARID2, ARL10, ARMC6, ASCC3, ASF1A, ASH1L, ATP23,
AURKAIP1, BAP1, BARD1, BBLN, BCDIN3D, BHLHE40, BICDL2, BLTP2, BRAP, BRCA1, BRCA2, BRD2, BRMS1, BTAF1, C18ORF21, C2orf68, C8orf33, CACYBP, CAMLG, CARM1, CASC3, CATSPERD, CCDC12, CCDC137, CCDC142,
CCDC9, CCDC93, CCNE1, CCNL2, CD151, CDC25A, CDC42SE1, CDH15, CDK5RAP2, CEND1, CENPF, CENPX, CEP131, CEP55, CEP85, CEPT1, CHAMP1, CHCHD3, CHMP1A, CHRND, CHTF18, CIAO2A, CIP2A, CIT, CLDN6,
CLDN7, CNIH4, CNOT2, COASY, COG7, COIL, COMTD1, CRACR2B, CSF3R, CSH2, CTAGE9, CTDNEP1, CYC1, D2HGDH, DCAKD, DCTN1, DDN, DERL2, DFFB, DGCR6, DIAPH3, DIDO1, DNAJA1, DNM1, DPM2,
DPY19L2, DRAP1, DROSHA, DSCC1, DTD2, EAF1, EBI3, EEF1AKMT3, EFNA4, EFR3A, EGLN3, EIF4EBP2, ELL3, EME2, ENPP7, ENSA, EPC1, EPOP, ESCO2, ESRP2, EXOC8, FAAP100, FAAP20, FAF2, FAM131C,
FAM167B, FAM174C, FAM219A, FAM229A, FAM89B, FANCM, FBLIM1, FBXL18, FBXW9, FERMT2, FGFBP3, FIGNL1, FLII, FLYWCH1, FOSL2, GLI4, GLRX3, GMEB1, GMNN, GOLGA3, GOLGA6B, GON4L, GPATCH8, H1-2, H2AC7,
H2BC17, H2BC26, H3C4, H3C7, H4C1, HAP1, HAPLN2, HAPSTR1, HAX1, HBS1L, HCFC1R1, HJV, HMGN1, HNF1B, HNRNPA1, HNRNPA2B1, HOXD13, HSP90AA1, HUS1, HYLS1, ICE2, IL17C, IL9R, INHBE, INS,
INTS10, INTS14, IPPK, IQCC, ISYNA1, JUND, KAT6A, KATNB1, KCTD10, KCTD2, KDM5A, KIDINS220, KIFBP, KLF16, KLF5, KLHL11, KMT2D, KRAS, KRTAP10-1, KRTAP10-9, KRTCAP2, LACTB, LAMTOR4, LCMT2, LCN10,
LCN15, LCN6, LCN8, LDLR, LENG8, LGALS3BP, LIMD2, LIN54, LLPH, LRRC45, LRRC56, LSM12, LTF, LYRM9, MANF, MAP3K21, MAPK15, MARCHF9, MBD3, MCCD1, MCMBP, MDM2, MEAF6, MECOM, MED10,
MED15, MED19, MED24, MED25, MEMO1, METTL1, METTL15, METTL17, MEX3A, MICOS13, MLX, MMP28, MPZL1, MRPL28, MRPL51, MSH6, MT1G, MT1X, MT2A, MTFR1L, MXRA7, MYCBPAP, MZF1, MZT2A, NAA30,
NAA35, NAA38, NAA40, NAGLU, NANOS3, NAPRT, NASP, NCOA6, NDE1, NDUFA13, NDUFA6, NFATC2IP, NFKB2, NFKBIE, NME2, NME3, NPB, NPRL2, NR0B2, NR2C2AP, NT5C, NUP35, NXT1, OGA, OR1D5,
OR2T2, OR4N2, OR6C6, P2RX2, P4HTM, PALB2, PANK3, PAQR4, PAQR6, PARL, PAX8, PCDHGB6, PCNT, PDCD5, PDCD6IP, PDP2, PDS5A, PDZK1IP1, PEX1, PEX26, PFDN4, PGBDF, PGM3, PGPEP1, PHF12,
PIGH, PIGS, PLEC, PLEKHM1, PNPLA2, POLQ, POLR1G, PPIB, PPP1R1A, PRKRIP1, PROCA1, PRR23B, PRR7, PRRC2A, PSME3, PSMG1, PSPC1, PTGES2, PTMS, PTTG1, PXN, PYM1, QRICH1, RAB25, RAB26,
RAB34, RAB35, RABAC1, RAD54L, RASGRP2, RBM27, RBM33, RCC1L, RELA, RER1, REST, REV3L, RHBDF1, RHNO1, RHPN1, RNF168, RNF181, RNF40, RPE65, RPL22L1, RPRD1B, RSAD1, RSPH9, RUSC1, SACK1E,
SAP130, SCAND1, SCNM1, SCYL1, SDHB, SEBOX, SERF2, SETD5, SFTA2, SH3BP5L, SH3GL1, SIGLEC11, SIRT7, SIVA1, SKIC2, SKIC3, SLC25A10, SLC25A22, SLC2A1, SLC38A1, SLC38A7, SLC39A10, SLC3A2, SLX4, SMARCA4,
SMG8, SMIM7, SMS, SNAP29, SNX22, SOCS3, SPAG5, SRRM2, SSX5, ST3GAL1, STAG2, STAMBP, STX10, SUGP2, SUPT7L, SUZ12, SWI5, TACC3, TADA2A, TAF13, TAF4, TAF6L, TBC1D10B, TBC1D13, TBL1XR1,
TCERG1, TEDC2, TEPSIN, TGFBRAP1, THAP12, THBS3, THOC6, TIGD5, TIPRL, TLCD1, TMEM127, TMEM82, TMIGD1, TMSB10, TNFRSF12A, TOP1MT, TOR2A, TOX4, TRAF4, TRAPPC13, TRAPPC2L, TRIM28, TRNP1, TRPM5, TSEN34,
TSLIG3B, TUBB2B, TUBB4B, UBAP2L, UBE2H, UBE2Q1, UBE2S, UBR5, UFL1, UIMC1, UNC119, UNC45A, USF1, USP17L10, USP18, UXS1, VTN, WBP4, WDR48, WDTC1, WRAP53, XPR1, XRCC2, XXYLT1, XYLT2,
YWHAG, ZACN, ZC3H3, ZFP36L1, ZFP36L2, ZFX, ZIC2, ZMYM3, ZMYND10, ZNF185, ZNF425, ZNF511, ZNF593, ZNF613, ZNF687, ZNF696, ZNF91, ZSWIM8
